Transcription factor: HOXC11 (homeobox C11)
Species: Homo sapiens
Database: ChEA3 tissue library, skin
Content: genes co-expressed with the factor in samples of this tissue

Co-expressed genes (300):
RNF7, RPL34P23, PCBD1, RPL36AP51, UQCC3, CHCHD5, RPS2P28, RP11-546B8.5, NAIF1, GAPDHP58, NDUFV2P1, AC007387.2, RPL5P10, AC005363.9, HOXC10, RP11-244F12.1, RP11-535E8.2, AC009963.6, NHP2, RP11-20O24.1, PARK7, NDUFB8, GAPDHP69, MRPL42P6, HMGN2P20,
NDUFB7, MORN2, PMS2P10, VMAC, GAPDHP65, LRRC42, SOD1, AC007563.4, RP11-471B18.1, RP11-477G18.1, AC016734.2, RPS27P14, RP11-372E1.1, PMS2P6, RPL35AP33, RP11-296P7.4, SNAPC5, LUZP6, RPS4XP7, SDF2, MTND4LP5, RPSAP53, MTCYBP22, EEF1A1P26, RPL34P34,
LSM12, NDUFAF3, RP11-193H5.8, ESRRB, RPL3P3, RP11-10D7.5, RAD51D, MRPL48, BLOC1S1, RP11-1099M24.7, RPS20P21, RP11-134K1.2, LRTM1, AC009517.2, RP11-192C21.1, RP11-175B9.3, VPS33B, RPSAP47, CIAO2A, RPL7AP15, AC068044.1, CDK11A, RP11-85G20.2, AP000662.9, ZNF580,
HROB, RPL21P129, EEF1A1P8, RHBDD2, TCEAL7, SMAD6, C20orf144, PSMB6, SCN11A, EIPR1, RP11-122G18.7, RP11-234B24.6, SELENOM, TMEM17, P3H4, MICOS13, SERF2, TMEM11, MIX23P5, SPCS2P4, PEF1, LAMTOR1, AC145212.1, RP11-445N18.3, KCNN1,
SH3BGRL3, APOBEC3C, PFDN5, CMBL, LGALS1, PNKD, HAX1, RAMACL, PSMB4, RP11-2C24.5, RPL5P9, SF3B5, ADAMTS7P4, EXOSC4, CTC-487M23.8, RP11-325E14.2, RP11-313P13.4, RSU1P2, RP11-169K16.8, RPL5P1, AC009022.1, CCDC12, TUBBP1, RANGRF, RNASEK,
SYNPO2L, COMT, RPL3P5, RP5-1106E3.1, POLR1H, COL13A1, RPSAP39, MRPL53, SLC25A1, SMAGP, AC110926.4, NDUFB10, C12orf75, HMGB1P31, SEC61B, SARNP, GAPDHP72, VWA7, DGUOK, MYL12BP1, MTND5P23, MYL12B, RNF138P1, HCST, DRG1,
PPP1R7, NDUFS8, EEF1A1P29, PHAX, HINT2, GLIPR2, DNAJA1P2, RP11-90H3.1, ANKS3, NDUFV2, SUB1P3, COX17, MAB21L1, EEF1A1P1, CLPP, AP003419.11, S100A3, ARL2, ST20, AC027612.6, RPUSD3, RP11-288H12.3, AC097713.5, POLR2I, RP11-64K7.1,
CPNE1, ACTG1P11, ACTG1P2, AC005077.7, RP11-12M9.4, PSMA7, PSMB7, CTD-2192J16.15, ALKBH6, GPX4, ANXA2P2, MRPL27, RP11-348H3.2, RPL4P2, POLR2L, RPL21P132, RPL3P9, GAPDHP73, RILPL1, SNRPD2, HOXA10, FXYD5, MCTS1, NEDD8, RPL23AP37,
GAPDHP2, TEX29, ZIM3, AKIP1, AL590235.1, LIX1L, SMYD5, EEF1A1P22, RPL19P21, ANXA2P1, ACTG1P21, MRPS24, FTLP10, MMAB, OST4, PCNPP4, RP11-404E12.1, B9D1, RPS3AP5, RP11-734J24.1, RPL18AP17, THAP3, YBX1P10, SPMIP8, TXN2,
PSMB5, REXO1L4P, TGFB1I1, RP11-49K24.6, NUDT2, FIS1, RP5-947P14.2, EHD2, GPX1P1, MRPL14, SUN3, CIAO2B, TK1, MARCKS, OR8I4P, TSG101, MTLN, GLRX2, YIPF3, ZMAT5, ARHGAP6, PRPH2, ORMDL1, GPS2, NAA38,
EEF1A1P28, MRPL33, RP11-170M17.2, NDUFA2, USP9YP27, ANXA2P3, RP11-288G3.4, RPS16P9, RP11-183G22.1, JOSD2, MTCO1P24, RP11-621K7.1, SRI, CDC26, RTN3P1, KIF2C, IFITM2, VAMP5, B9D2, HSPE1P28, CTD-2526L21.2, ZDHHC12, RP11-324H7.1, XXBAC-BPG299F13.15, IFT46,
SLC9A7P1, LSM10, ZNF385C, SLC25A5P1, GPM6BP3, CHURC1-FNTB, RP11-221H10.2, ARHGAP1, CREB3, USP9YP8, RP11-809N15.3, ZC3H11B, LILRA2, NF2, UXT, BOLA3, NPC1L1, C19orf53, RPL3P12, RP5-831C21.1, RPL36AP15, AC091633.2, C19orf73, MED19, ID3
